histone H4K16 deacetylase activity, hydrolytic mechanism
Candidozyma auris, Gene Ontology annotations

Catalysis of the reaction: histone H4 N6-acetyl-L-lysine (position 16) + H2O = histone H4 L-lysine (position 16) + acetate. This reaction represents the removal of an acetyl group from lysine at position 16 of the histone H4 protein.

Identifier: GO:0034739
Synonyms: histone deacetylase activity (H4-K16 specific); histone H4-K16 deacetylase activity
Parent terms: is a histone H4K deacetylase activity; is a histone deacetylase activity, hydrolytic mechanism
Aspect: molecular function
Evidence codes: IEA electronic annotation

Genes annotated directly (2):
- B9J08_004747: enables, IEA
- B9J08_002917: enables, IEA
